CREBL2 (cAMP responsive element binding protein like 2)
Homo sapiens, ChEA3 tissue library, endocrine glands

Content: genes co-expressed with the factor in samples of this tissue

Co-expressed genes (300):
ALAD ANTXR1 AMIGO1 SLC46A1 HSD3BP2 QPCT PCDHB4 ABCB1 KCNQ1 EPHX1 HSD3B2 MSI2 MFSD6 ATRN C1RL MRAP2 AADAC SARAF CTDSP2 PACSIN2 PON1 SLC1A4 IL1R1 NFE2L1 FNDC9
SLAIN1 GJA1 KCTD3 COBLL1 ALDH3A2 PHYHIP STAT5B ALAS1 BMPR2 DAG1 MAPK4 FADS2 DDR2 HSD3BP1 SORCS3 JADE2 STEAP4 ZNF275 HS6ST3 ZNF219 HSD17B4 CHGB ST8SIA3 ARHGEF3 LRP11
PRPF8 TBC1D9B SCD5 PPP1R17 PEBP1 PHKA1 SUCLG2 GPD1L COPG2 C2CD2 ARL1 NKAIN1 TAOK2 FAM8A1 PEX5 SEC23B CAPN9 SYNPO DDB1 ZER1 CTNNA1 CYP11B1 C1orf21 ENPP4 GNS
TMEM129 ADD1 INTS4P1 TMX4 CPLANE2 SLC47A1 PCDHGB7 TM9SF2 AUH RUNDC3B FNDC4 KIF16B THRA RGN PDCD6IP NBR1 AOX1 LRRTM3 ARHGEF40 UBA5 FLOT1 ZBTB4 SNTB1 STAT5A ZC3H7B
ANKS1A ZNF185 MAP3K5 LDHD TXNDC11 CYB561 OSBP C1QTNF1 BABAM2 CES2 VWA8 ALPL NEUROD4 SEZ6L ZSWIM5 FYCO1 TEX2 AC000041.10 CDIPT SMARCD2 VPS26B RBM47 HTATSF1 VTN SREBF1
RAB6A LAMB2 JAZF1 PBX1 HAO2 ENOX2 REPS2 ATP2B4 KCNN2 SLC10A4 FBXO21 ALDH9A1 RXRA TAFA1 PBXIP1 DNAJB2 SLC38A11 BCL2L2 MEF2D BCL2L10 ALKBH5 SLC38A10 TTC7A FBLN5 NFIC
SLC51B KLF14 GRAMD4 SPRYD3 SLC23A2 EPS15 NXPH1 TMEM248 H6PD TBX3 PLPP1 PIP4K2B DYNLL2 HS6ST1 ACSS3 GASK1B PARP3 DLG2 DISP1 PLSCR4 NDFIP1 AVPR1A ZDHHC3 LMBRD1 RNF128
ATP4A C7 RHOT1 NHERF1 CBLN4 BLTP2 GLUD1 TGOLN2 MYO7A NHSL3 USP35 PDK2 HEYL A2M TPD52L1 VPS39 RAB11FIP3 DLG5 PIGV PDGFD EDNRB SYT6 RNF38 NHLRC1 CDC42BPB
AXIN2 TEX261 HSD3B1 SAP30L RP11-255H23.5 MGST1 IFIT5 STAT3 PAM PEX7 SHISA8 SLC18A1 RAB5B UNC119B SPTBN2 GIPC3 PCGF5 RBBP9 MVB12B HOXC10 SLC27A2 ITM2B PPP4R3B CD14 SNN
CNTNAP5 IFIT1 MGP DLEU7 TNS1 MAPK8IP1 ABCC3 EIF4E3 KCNK2 CYP11B2 ADGRV1 ACADSB ZNF704 PAFAH1B1 ITPR2 GAA SPTBN1 CBX7 SRPRA HSPA1L C6orf89 CTSF RNF13 NLK CYP17A1
FAM163B HGF ERGIC1 TMEM229B IGIP ZMIZ1 NEXMIF RUSF1 TRAPPC9 NUDT4B NUDT4P2 UNC13B HSD17B12 MS4A8 CD46 SCP2 ABLIM1 SNX19 SLC6A2 ARHGEF11 ADIPOR2 SNX18 SMPDL3A DEXI STAT6
MAPK13 PSD4 RP1-20N18.4 NTSR2 C2CD4D RBL2 ATPAF1 CNTN1 SELENOP C3 GNG3 HERC3 DENND2B PRPS2 INSM1 PAK5 ERMP1 TBC1D4 STOX1 SH3RF3 CYP19A1 ITGA1 LMBRD2 C4B PPM1L
